positive regulation of Golgi to plasma membrane protein transport
Bos taurus, Gene Ontology annotations

Any process that activates or increases the frequency, rate or extent of the transport of proteins from the Golgi to the plasma membrane.

Identifier: GO:0042998
Synonyms: up regulation of Golgi to plasma membrane protein transport; up-regulation of Golgi to plasma membrane protein transport; upregulation of Golgi to plasma membrane protein transport
Parent terms: is a regulation of Golgi to plasma membrane protein transport; is a positive regulation of protein transport; is a positive regulation of protein localization to plasma membrane
Regulates: positively regulates Golgi to plasma membrane protein transport
Aspect: biological process
Evidence codes: IBA biological aspect of ancestor; IEA electronic annotation; ISS sequence or structural similarity

Genes annotated directly (5):
- ATP2C1 (ATPase secretory pathway Ca2+ transporting 1): involved in, ISS
- ACSL3 (acyl-CoA synthetase long chain family member 3): involved in, IEA
- CNST (consortin, connexin sorting protein): involved in, IEA; IBA
- RACK1 (receptor for activated C kinase 1): involved in, ISS
- CLN3 (CLN3 lysosomal/endosomal transmembrane protein, battenin): involved in, IEA
